respiratory tract infections
Homo sapiens, Harmonizome dataset GAD Gene-Disease Associations

Set type: disease
Association: gene-disease associations curated from genetic association studies
Measurement: genetic association by data aggregation from genome-wide association and other genetic association studies

Genes (9):
IL10, IL1B, IL2, IL6, FCN2, MBL2, IFNG, TNF, FCN3
